Organism: Homo sapiens
Source: Harmonizome dataset GEO Signatures of Differentially Expressed Genes for Diseases
Set type: disease perturbation
Association: gene-disease associations by differential expression of gene following disease perturbation
Measurement: gene expression by microarray

Increased expression (300):
UGT1A6 FECH UGT1A1 TALDO1 NQO1 MBD4 ACE2 GALNS NAA60 CSNK2A1 HTATIP2 GPX2 NOLC1 SLC39A11 AKR1C2 TRIM21 FMOD SRRM1 BRD4 C1RL PHTF2 DNAJA4 FTH1 ENTPD5 MPZL1
RHPN1-AS1 ATP6V0E1 ATG2A PRDX1 VDAC3 PCGF2 CETN1 DSTN VPS72 SYT17 LDHB BANP TUBA1A ZCCHC8 CD63 LPIN2 HADHB ALDH3A1 TMEM97 SNU13 PGAM1 CRMP1 HCCS LYST PVRIG
CACNG4 APOL6 IRAK1 PDGFA PIGP SERTAD4 RNF39 DHRS3 EIF2S1 KPNB1 SUMO4 GOSR1 DENND10 TUBA1B IDH1 CREB3L2 RUSC1 APH1B AKR1C1 UFC1 RBL2 GCLC TOB2 CABYR ACTMAP
LEF1 ACTG1 ITGAE ZNF710 MLLT11 CIB1 CCDC6 DPF3 DNAJB12 C6orf62 ZNF25 ITM2B MAP1LC3B SEPTIN6 BCL2L13 FEZ2 PIR PRR4 ZNF593 MUC5AC DNASE1L1 JARID2 RIT1 AP2B1 CHST15
RRAGC HDGF SCAMP2 ADH7 RPL17 CLN5 APH1A LYN ZSCAN4 FKSG49 MRPS7 NSFL1C TMA7 CHRNA1 C8B NOP16 CBR3 SMARCA4 FBXW11 PEX11B TGFA MYOF MYO9A ME1 KPNA4
TRIM66 CES3 AKR1A1 R3HDM2 GSTA4 HLCS PPIEL NOL3 P3H1 PBX3 USO1 MASP1 SEC11A CHMP3 SLC43A1 PGK1 EEF1D HNRNPH3 LAMA4 STAT5A TIMP3 RBM28 SKP1 CTDSPL KLK12
WIPF2 PIK3CD HSPB2 TXN WDR55 NUP205 HMGXB4 IFNAR2 HIPK2 CHMP4A BASP1 NIT2 S100A13 NHERF1 IFNAR1 SIRT7 ADI1 TM9SF3 ASAH1 BTBD9 IDS SMAP1 IPO9 TMEM50A MKRN1
ZNF239 CXADR ZNF207 TMED10 CCND3 ITCH DCPS APOM GJC2 TUBA1C XPNPEP1 DIAPH1 UGT1A3 CBR1 TXNL1 CHFR C11ORF48 DPM2 SLC25A40 MFHAS1 JRK MTCH2 ADPRM NR1D1 CAMLG
BMERB1 LMO2 AGTPBP1 MAEA CCN3 MITF VCL LRRFIP2 SCYL2 DENND2D TGFBRAP1 DLG5 GSTA3 ALAS1 KCNK3 GORASP2 ZWINT MYCBP2 NCOA4 CCT6B BRD2 EMP2 DTNA GLI2 TYMS
RABGAP1L PSMC1 SEMA3A GYG1 CASP10 YIPF1 BAALC H2BC12 HSPA1A ARHGEF7 PMS2P1 DHX34 GPX3 SLC35F2 SLC28A3 TRIM38 DUSP3 CXXC4 POLR2F SLC61A1 GAPDH TMEM41B TIMM44 SEC61G AKR1C3
DTX2P1-UPK3BP1-PMS2P11 LMO4 UNK REPIN1 FKBP1A PID1 TSPAN1 VCP WBP1L TMEM187 CNPPD1 CDC42SE1 FASTKD3 ARL2BP SAE1 MEA1 TMCC1 ADCY9 APTX PDCD6IP USP9X LECT2 CA4 PSPC1 TULP3
SSBP1 TBC1D8 AP4S1 SSH1 RPGRIP1 VPS11 BABAM1 MYO15A COX4I1 WDR4 TPBG CNNM1 IRAK3 KLRG1 LOC100506699 PDE8B METTL22 PRRC2B POLR1C EPHB1 FANCG HSPA12A RRP1B ADNP2 SNX11

Decreased expression (300):
MIOS, PHF21A, PRY, RLF, NUP98, RIPK4, CTDSP2, PPP1R8, FOXA1, PFKM, FMR1, IRF1, ADSL, UBAP2L, GRSF1, PTPRT, ACSS3, WDR37, EXT2, LARP7, DNAH9, SRD5A1, SNRPA1, SNX1, GSPT2,
LTBP1, HPRT1, PPP6R3, PIP5K1B, TPD52L2, ZMYM4, SNRPB2, JAK1, ADGRG6, BEX4, SLC7A6, RPL4, SEPHS1, DDX46, GATA6, SCAPER, MRM1, BSPRY, SHOC2, STX8, SART1, OPA1, TDRD7, ZNF274, GNAI3,
MTX2, MDH2, NCBP3, PIAS3, USP25, SPOP, PEX14, TSLIG3A, VPS26A, CCNI, ECPAS, PNRC2, ST13, YTHDF1, ENDOG, PHC2, NKAPD1, TEFM, SERP1, MTG1, GTF2IRD1, PIGT, IQGAP2, SLC20A2, RNF38,
H2BC5, EIF3D, RXRA, REEP4, PYGB, XK, RALYL, PSIP1, PCDHB11, UTP18, FIBP, PARP16, PDSS1, EMC7, FBXL5, SUCLA2, NT5DC3, SUN1, NSMCE4A, NAP1L1, CBX1, ERGIC3, TFDP1, HADH, RNF11,
DYNLT3, CYRIA, POLD3, SP3, DCP2, TMEM183A, PCF11, LRPPRC, OPTN, ZNF24, ABHD14A, PSMC5, TRAF3, POLR3B, RCN1, MAP3K9, EXOSC2, NTHL1, TEX2, BAG6, UBE2Q1, NEDD9, AP2A2, EML1, THBS4,
DDX18, KHDRBS3, SEC13, MBTPS1, RHOT1, CRTC3, SLC4A1AP, MAPK6, KDM5B, SLC19A2, QRICH1, MBOAT2, BRD7, ABRAXAS2, PEX16, CHI3L2, MYB, TRIP12, PPM1D, AARS1, PAFAH1B1, KIF14, CMC4, HPF1, CRNKL1,
TMEM135, TOMM70, MORF4L2, MAP2K4, SNRK, PRPS2, EIF3B, CALM3, USP15, THAP12, BIRC2, TTC12, ALDH7A1, PEBP1, TMPRSS3, GOLGA5, MAGEF1, EIF3K, TRAP1, MOGS, DONSON, ELF2, GMNN, NANS, PUF60,
PPP4R1, U2AF1, THYN1, SARS1, PRPF39, INPP5A, PDLIM1, COPZ1, OCRL, ELF5, SDC4, POMZP3, FXYD6, SSX2IP, TBC1D12, CDK16, SLC30A1, PAXIP1, FAM53C, ATP11B, IRS1, PKIG, SNX7, TOB1, MRPL39,
OSTM1, IL33, GNG12, NPAS3, WTAP, ZNF263, UFSP2, BDH2, EPHX2, NDUFS6, NUP155, AKR7A3, PRUNE1, NUCLEOLIN, UNC45A, RB1CC1, JUP, RBMS1, LOC100131510, TFCP2, RNF139, MZT2A, CSNK1G2, LAIR2, LMO3,
GCC1, SEC31A, CGRRF1, ZNF813, TRIM37, KATNA1, POT1, UNC93B1, NAE1, PRKAR2B, APPBP2, FAM8A1, DOCK9, ERBB3, OBI1, ZBTB10, NFS1, ATXN7L3B, ADAM10, MGRN1, ZFTA, C19orf53, PTGES3, PLEKHF2, USP21,
TCP1, SF3A1, NEK7, F2, TMEM87A, ALDH9A1, ARFGEF1, TFF2, CMPK1, GLCE, EIF2B5, PLCL1, ADD1, DAPK1, SCP2, MSL3, SMAD2, ANKMY1, PAPSS1, SMC2, PABPC4, RPAP3, CIAO1, GAS2L1, SOX9,
SUPV3L1, CASC3, RAD51C, ABCB7, C7orf25, CKB, FGFR2, NFKBIE, SHROOM2, TENT4B, RAB6B, TBC1D9B, RARB, ABCE1, DSE, MMUT, OR10H3, HEY2, PLCL2, NARS1, FBN1, RFC3, COPS7B, SPEF1, PRPF8

Set: COPD - Chronic obstructive pulmonary disease_Bronchial epithelium_GSE3320
Study: GSE3320
Link: http://www.ncbi.nlm.nih.gov/geo/query/acc.cgi?acc=GSE3320
